# CAL51

Organism: Homo sapiens
Source: Harmonizome dataset CCLE Cell Line Gene CNV Profiles
Set type: cell line
Association: gene-cell line associations by copy number variation of gene across cell lines
Measurement: copy number variation by microarray

High copy number (18):
TAFA2 PRKN SPATS2L SDHAP1 LPA FGFR1 FAM90A1 FAM86FP GOLGA8IP ST3GAL1 HACD3 DEFA3 LINC02907 C18orf61 FBXW10B TRIM16 DEFT1P2 DEFT1P

Low copy number (32):
LINC01257 EBF1 GFPT1 IL19 TNFRSF11B ITGA4 CERKL GLT1D1 RMST ODF4 EXOC1 UNC5D SPANXD NUBPL ZMAT4 LY6D LYNX1 SCN5A ABCA1 PDE1A SNTG2 AGAP1 PALLD GLIS1 MGAT5
CNTN3 ANKRD36B FRMD4A RYR3 SPANXA2-OT1 SAMD12-AS1 PRAMEF1
